mmu-miR-6908-5p
Mus musculus, DIANA-TarBase v9

Targets supported by HITS-CLIP (2):
Anapc10, Ktn1
